microRNA set: cobalamin transport
Species: Homo sapiens
Database: miEAA, miRPathDB GO Biological process mature

microRNAs (1):
hsa-miR-125b-5p
